Gene set: nuclear chromosome, telomeric region
Species: Homo sapiens
Database: Harmonizome dataset COMPARTMENTS Curated Protein Localization Evidence Scores
Description: The terminal region of a linear chromosome in the nucleus that includes the telomeric DNA repeats and associated proteins. (Gene Ontology, GO_0000784)
Set type: cellular component
Association: protein-cellular component associations by integrating evidence from manual literature curation
Measurement: association by literature curation

Genes (23):
- ERCC4 (ERCC excision repair 4, endonuclease catalytic subunit)
- STN1 (STN1 subunit of CST complex)
- SIRT6 (sirtuin 6)
- CTC1 (CST telomere replication complex component 1)
- ERCC1 (ERCC excision repair 1, endonuclease non-catalytic subunit)
- CNOT12 (CCR4-NOT transcription complex subunit 12)
- RAD50 (RAD50 double strand break repair protein)
- TERF2 (telomeric repeat binding factor 2)
- TERF1 (telomeric repeat binding factor 1)
- XRCC5 (X-ray repair cross complementing 5)
- TNKS (tankyrase)
- TERF2IP (TERF2 interacting protein)
- PIF1 (PIF1 5'-to-3' DNA helicase)
- POT1 (protection of telomeres 1)
- XRCC6 (X-ray repair cross complementing 6)
- NBN (nibrin)
- ZSCAN4 (zinc finger and SCAN domain containing 4)
- ACD (ACD shelterin complex subunit and telomerase recruitment factor)
- PURA (purine rich element binding protein A)
- TINF2 (TERF1 interacting nuclear factor 2)
- TERT (telomerase reverse transcriptase)
- TNKS2 (tankyrase 2)
- SUN2 (Sad1 and UNC84 domain containing 2)
